Organism: Macaca mulatta
Source: Gene Ontology annotations
Aspect: biological process
Evidence codes: IEA electronic annotation

Genes annotated directly (2):
- SYT11 (synaptotagmin 11): involved in, IEA
- SYT7 (synaptotagmin 7): involved in, IEA

GO term: calcium ion regulated lysosome exocytosis
The process of secretion by a cell that results in the release of intracellular molecules contained within a lysosome by fusion of the vesicle with the plasma membrane of a cell, induced by a rise in cytosolic calcium-ion levels.
Identifier: GO:1990927
Parent terms: is a calcium-ion regulated exocytosis
